Set: GOBP_INTESTINAL_STEM_CELL_HOMEOSTASIS
Species: Homo sapiens
Database: MSigDB 2026.2.Hs, GO biological process
Description: intestinal stem cell homeostasis
Exact source: GO:0036335

Members (6):
NOD2, PLA2G10, LPCAT3, ZNHIT1, TMEM63B, PLA2G2A
